PDZD8 (Homo sapiens): relations recorded in MSigDB transcription factor motif sets

PDZD8 has its expression controlled by ATF1; E4F1; EGR1; EGR2; EGR3; HLF; NFIL3.